PMC3507654-1755-8794-5-25-S4.pdf-0-ARID3B ARID3B
Homo sapiens, Enrichr library Rummagene transcription factors

Study: PMC3507654
Set type: gene sets mined from supplementary tables of open-access papers
Resource: https://rummagene.com/

Genes (39):
ARAP2 ARL4C ATG7 ATOX1 ATP2B1 B3GNT5 BCL11A BIN1 BMP2K CAPN3 CBFA2T3 CCNY CCR2 CCRL2 CD28 CD47 CD5 CD86 CDC7 CDCA8 CDK5R1 CFL1 CHST11 CLMN CMTM6
CNN2 COL1A1 COPS7B CSRNP1 CWF19L1 CXCR3 CYBB DAGLA DBNL DCLRE1B GUCD1 SLF2 TIGAR TMEM268
